Relations of Homo sapiens ALDOB in curated interaction databases, through Pathway Commons

ALDOB interacts with AGXT2 (BioGRID) [PMID 21988832]; ALDOA (BioGRID) [PMID 21988832, 33961781]; ALDOC (BioGRID) [PMID 33961781]; APP (BioGRID) [PMID 21832049]; ATP6V1E1 (BioGRID/HPRD) [PMID 11399750]; BAG1 (BioGRID) [PMID 34428256]; BBS1 (IntAct/BioGRID) [PMID 18000879]; BBS2 (IntAct/BioGRID) [PMID 18000879]; BBS4 (IntAct/BioGRID) [PMID 18000879]; BBS7 (IntAct/BioGRID) [PMID 18000879]; BMPR1A (IntAct/BioGRID) [PMID 24412244]; BUB1 (IntAct/BioGRID) [PMID 24412244]; CDKN2A (IntAct/BioGRID) [PMID 24412244]; CHTF18 (BioGRID) [PMID 33961781]; CTNNA1 (IntAct/BioGRID) [PMID 24412244]; DCC (IntAct/BioGRID) [PMID 24412244]; FLCN (IntAct/BioGRID) [PMID 24412244]; HIVEP1 (BioGRID) [PMID 21988832]; HSPA8 (HPRD) [PMID 11241348]; HUS1 (IntAct) [PMID 17353931]; MAP2K4 (IntAct/BioGRID) [PMID 24412244]; MCC (IntAct/BioGRID) [PMID 24412244]; MICALL2 (BioGRID) [PMID 36307841]; MLH1 (IntAct/BioGRID) [PMID 24412244]; MLH3 (IntAct/BioGRID) [PMID 24412244].
ALDOB interacts with MUC20 (IntAct/BioGRID) [PMID 21988832]; NRAS (IntAct/BioGRID) [PMID 24412244]; OR12D3 (BioGRID) [PMID 33961781]; RPE (BioGRID) [PMID 26344197]; SHOC2 (BioGRID) [PMID 33961781]; SMAD4 (IntAct/BioGRID) [PMID 24412244]; SRC (IntAct/BioGRID) [PMID 24412244]; STK11 (IntAct/BioGRID) [PMID 24412244]; SUMO3 (BioGRID) [PMID 26344197]; TXN2 (BioGRID) [PMID 21988832]; USP40 (BioGRID) [PMID 35605301].